Organism: Homo sapiens
Source: miEAA, GO Annotations indirect mature

microRNAs (401):
hsa-let-7b-5p hsa-let-7e-5p hsa-miR-100-5p hsa-miR-101-3p hsa-miR-103a-3p hsa-miR-105-5p hsa-miR-106a-3p hsa-miR-106a-5p hsa-miR-106b-3p hsa-miR-106b-5p hsa-miR-107 hsa-miR-10a-3p hsa-miR-10a-5p hsa-miR-10b-3p hsa-miR-10b-5p hsa-miR-1200 hsa-miR-1206 hsa-miR-1207-5p hsa-miR-1224-3p hsa-miR-122b-5p hsa-miR-1233-5p hsa-miR-124-3p hsa-miR-1247-3p hsa-miR-1249-5p hsa-miR-1250-3p
hsa-miR-1257 hsa-miR-1262 hsa-miR-128-3p hsa-miR-1287-5p hsa-miR-1292-3p hsa-miR-1293 hsa-miR-1301-3p hsa-miR-1303 hsa-miR-1304-3p hsa-miR-1307-3p hsa-miR-130a-3p hsa-miR-130a-5p hsa-miR-130b-3p hsa-miR-1321 hsa-miR-1322 hsa-miR-140-3p hsa-miR-141-3p hsa-miR-142-3p hsa-miR-142-5p hsa-miR-144-3p hsa-miR-149-3p hsa-miR-149-5p hsa-miR-150-5p hsa-miR-151a-5p hsa-miR-152-3p
hsa-miR-153-3p hsa-miR-155-3p hsa-miR-155-5p hsa-miR-15a-5p hsa-miR-15b-5p hsa-miR-16-5p hsa-miR-17-3p hsa-miR-17-5p hsa-miR-181a-5p hsa-miR-181b-5p hsa-miR-181c-5p hsa-miR-182-5p hsa-miR-1825 hsa-miR-1827 hsa-miR-183-5p hsa-miR-188-5p hsa-miR-18a-5p hsa-miR-190b-5p hsa-miR-192-5p hsa-miR-193a-3p hsa-miR-193b-3p hsa-miR-195-5p hsa-miR-196a-5p hsa-miR-197-3p hsa-miR-1976
hsa-miR-19a-3p hsa-miR-19b-3p hsa-miR-200a-3p hsa-miR-200a-5p hsa-miR-200b-3p hsa-miR-200c-3p hsa-miR-200c-5p hsa-miR-205-5p hsa-miR-20a-3p hsa-miR-20a-5p hsa-miR-20b-5p hsa-miR-21-3p hsa-miR-21-5p hsa-miR-210-3p hsa-miR-214-3p hsa-miR-215-5p hsa-miR-216a-5p hsa-miR-216b-3p hsa-miR-217-5p hsa-miR-22-3p hsa-miR-221-3p hsa-miR-222-3p hsa-miR-2276-3p hsa-miR-23a-3p hsa-miR-23a-5p
hsa-miR-23b-3p hsa-miR-23b-5p hsa-miR-24-3p hsa-miR-25-3p hsa-miR-2681-5p hsa-miR-2682-5p hsa-miR-26a-1-3p hsa-miR-26a-2-3p hsa-miR-26a-5p hsa-miR-26b-5p hsa-miR-296-3p hsa-miR-296-5p hsa-miR-29a-3p hsa-miR-29a-5p hsa-miR-29b-2-5p hsa-miR-29b-3p hsa-miR-29c-3p hsa-miR-301a-3p hsa-miR-301a-5p hsa-miR-301b-3p hsa-miR-302a-3p hsa-miR-302a-5p hsa-miR-30a-5p hsa-miR-30c-1-3p hsa-miR-30c-2-3p
hsa-miR-3115 hsa-miR-3116 hsa-miR-3120-3p hsa-miR-3120-5p hsa-miR-3123 hsa-miR-3136-3p hsa-miR-3144-3p hsa-miR-3149 hsa-miR-3150b-3p hsa-miR-3170 hsa-miR-3173-3p hsa-miR-3190-3p hsa-miR-3192-5p hsa-miR-32-3p hsa-miR-32-5p hsa-miR-3201 hsa-miR-3202 hsa-miR-320a-3p hsa-miR-324-5p hsa-miR-34a-3p hsa-miR-34a-5p hsa-miR-34b-5p hsa-miR-34c-5p hsa-miR-3529-3p hsa-miR-3611
hsa-miR-3616-3p hsa-miR-3619-5p hsa-miR-363-5p hsa-miR-3652 hsa-miR-3658 hsa-miR-3664-3p hsa-miR-3665 hsa-miR-3671 hsa-miR-3686 hsa-miR-369-3p hsa-miR-370-5p hsa-miR-3714 hsa-miR-371b-3p hsa-miR-376a-5p hsa-miR-377-3p hsa-miR-377-5p hsa-miR-379-3p hsa-miR-382-5p hsa-miR-3919 hsa-miR-3925-3p hsa-miR-3929 hsa-miR-3974 hsa-miR-411-5p hsa-miR-421 hsa-miR-425-5p
hsa-miR-4252 hsa-miR-4255 hsa-miR-4271 hsa-miR-4272 hsa-miR-4277 hsa-miR-4279 hsa-miR-4282 hsa-miR-4284 hsa-miR-429 hsa-miR-4310 hsa-miR-4313 hsa-miR-4324 hsa-miR-4328 hsa-miR-4430 hsa-miR-4433a-3p hsa-miR-4434 hsa-miR-4436b-3p hsa-miR-4443 hsa-miR-4468 hsa-miR-4478 hsa-miR-4483 hsa-miR-449a hsa-miR-449b-5p hsa-miR-449c-5p hsa-miR-4505
hsa-miR-4510 hsa-miR-4514 hsa-miR-4516 hsa-miR-452-3p hsa-miR-4524a-3p hsa-miR-4533 hsa-miR-455-3p hsa-miR-4632-5p hsa-miR-4634 hsa-miR-4638-3p hsa-miR-4638-5p hsa-miR-4639-5p hsa-miR-4649-3p hsa-miR-4653-3p hsa-miR-4660 hsa-miR-4685-5p hsa-miR-4689 hsa-miR-4692 hsa-miR-4695-5p hsa-miR-4701-3p hsa-miR-4708-3p hsa-miR-4709-5p hsa-miR-4711-5p hsa-miR-4722-3p hsa-miR-4722-5p
hsa-miR-4728-5p hsa-miR-4735-5p hsa-miR-4739 hsa-miR-4756-5p hsa-miR-4762-5p hsa-miR-4763-3p hsa-miR-4768-3p hsa-miR-4775 hsa-miR-4779 hsa-miR-4784 hsa-miR-4791 hsa-miR-4793-3p hsa-miR-4793-5p hsa-miR-4797-5p hsa-miR-484 hsa-miR-486-5p hsa-miR-490-3p hsa-miR-492 hsa-miR-493-3p hsa-miR-494-3p hsa-miR-494-5p hsa-miR-497-5p hsa-miR-5008-5p hsa-miR-5047 hsa-miR-505-3p
hsa-miR-505-5p hsa-miR-509-3-5p hsa-miR-510-5p hsa-miR-512-5p hsa-miR-5189-3p hsa-miR-518c-3p hsa-miR-5192 hsa-miR-5196-3p hsa-miR-519a-3p hsa-miR-519c-3p hsa-miR-519d-3p hsa-miR-520d-5p hsa-miR-524-5p hsa-miR-541-3p hsa-miR-542-3p hsa-miR-543 hsa-miR-544b hsa-miR-548ac hsa-miR-548ae-3p hsa-miR-548ah-3p hsa-miR-548aj-3p hsa-miR-548am-3p hsa-miR-548an hsa-miR-548aq-3p hsa-miR-548as-3p
hsa-miR-548au-3p hsa-miR-548av-3p hsa-miR-548bb-3p hsa-miR-548c-3p hsa-miR-548d-3p hsa-miR-548h-3p hsa-miR-548j-3p hsa-miR-548x-3p hsa-miR-548z hsa-miR-554 hsa-miR-5572 hsa-miR-5582-3p hsa-miR-562 hsa-miR-5690 hsa-miR-5692a hsa-miR-5697 hsa-miR-5703 hsa-miR-571 hsa-miR-5787 hsa-miR-584-3p hsa-miR-590-3p hsa-miR-593-5p hsa-miR-603 hsa-miR-605-3p hsa-miR-607
hsa-miR-6074 hsa-miR-6086 hsa-miR-6127 hsa-miR-6129 hsa-miR-6130 hsa-miR-6133 hsa-miR-615-3p hsa-miR-615-5p hsa-miR-624-5p hsa-miR-631 hsa-miR-638 hsa-miR-6510-5p hsa-miR-6512-3p hsa-miR-6512-5p hsa-miR-6515-5p hsa-miR-6516-5p hsa-miR-652-5p hsa-miR-654-5p hsa-miR-655-5p hsa-miR-657 hsa-miR-665 hsa-miR-671-5p hsa-miR-6720-5p hsa-miR-6727-3p hsa-miR-6731-5p
hsa-miR-6735-5p hsa-miR-6736-5p hsa-miR-6737-5p hsa-miR-6741-3p hsa-miR-6742-5p hsa-miR-6745 hsa-miR-6746-5p hsa-miR-6747-3p hsa-miR-6748-5p hsa-miR-6756-5p hsa-miR-6761-5p hsa-miR-6766-5p hsa-miR-6769a-5p hsa-miR-6769b-5p hsa-miR-6770-5p hsa-miR-6778-3p hsa-miR-6778-5p hsa-miR-6785-5p hsa-miR-6788-5p hsa-miR-6796-3p hsa-miR-6797-5p hsa-miR-6808-5p hsa-miR-6812-5p hsa-miR-6814-5p hsa-miR-6819-5p
hsa-miR-6823-5p hsa-miR-6826-5p hsa-miR-6827-5p hsa-miR-6832-5p hsa-miR-6837-5p hsa-miR-6842-3p hsa-miR-6849-3p hsa-miR-6855-5p hsa-miR-6858-5p hsa-miR-6871-5p hsa-miR-6878-5p hsa-miR-6879-5p hsa-miR-6883-5p hsa-miR-6884-5p hsa-miR-6888-3p hsa-miR-6890-3p hsa-miR-6891-5p hsa-miR-6893-5p hsa-miR-7155-3p hsa-miR-7157-5p hsa-miR-7160-5p hsa-miR-718 hsa-miR-744-3p hsa-miR-744-5p hsa-miR-761
hsa-miR-765 hsa-miR-766-3p hsa-miR-766-5p hsa-miR-7703 hsa-miR-7704 hsa-miR-7843-5p hsa-miR-7848-3p hsa-miR-7851-3p hsa-miR-7853-5p hsa-miR-7856-5p hsa-miR-8084 hsa-miR-8085 hsa-miR-8485 hsa-miR-874-3p hsa-miR-874-5p hsa-miR-877-5p hsa-miR-889-5p hsa-miR-92a-1-5p hsa-miR-92a-2-5p hsa-miR-92a-3p hsa-miR-92b-3p hsa-miR-93-3p hsa-miR-93-5p hsa-miR-940 hsa-miR-941
hsa-miR-942-3p

microRNA set: positive regulation of ubiquitin protein ligase activity (GO:1904668)
